ZNF717 (Homo sapiens): relations recorded in curated interaction databases

ZNF717 interacts with CBX8 (IntAct/BioGRID) [PMID 21282530]; NUDCD2 (BioGRID) [PMID 32665550].